Gene set: glucokinase
Organism: Homo sapiens
Source: Harmonizome dataset GeneRIF Biological Term Annotations
Set type: biological term
Association: gene-biological term associations from literature-supported statements describing functions of genes
Measurement: association by literature curation

Genes (16):
- ADPGK (ADP dependent glucokinase)
- APOA5 (apolipoprotein A5)
- FOXO1 (forkhead box O1)
- G6PC1 (glucose-6-phosphatase catalytic subunit 1)
- GCG (glucagon)
- GCK (glucokinase)
- GCKR (glucokinase regulator)
- HNF4A (hepatocyte nuclear factor 4 alpha)
- INS (insulin)
- KLF6 (KLF transcription factor 6)
- MIDN (midnolin)
- PFKFB2 (6-phosphofructo-2-kinase/fructose-2,6-biphosphatase 2)
- PFKFB3 (6-phosphofructo-2-kinase/fructose-2,6-biphosphatase 3)
- SLC2A2 (solute carrier family 2 member 2)
- SREBF1 (sterol regulatory element binding transcription factor 1)
- TP53 (tumor protein p53)
